# nucleoside diphosphate phosphatase activity

Organism: Aspergillus nidulans FGSC A4
Source: Gene Ontology annotations
Aspect: molecular function
Evidence codes: IEA electronic annotation

Catalysis of the reaction: a nucleoside diphosphate + H2O = a nucleoside monophosphate + phosphate.

Genes annotated directly (2):
- ANIA_00210 (apyrase): enables, IEA
- ANIA_01082 (guanosine diphosphatase): enables, IEA

Further genes annotated to more specific terms (3):
ANIA_01202, ANIA_00193, ANIA_07239

Identifier: GO:0017110
Synonyms: nucleoside diphosphatase activity; nucleoside-diphosphatase activity
Parent terms: is a pyrophosphatase activity
Child terms with annotated genes: GDP phosphatase activity (2); 8-oxo-dGDP phosphatase activity (3); UDP phosphatase activity (2)
